# tubulinopathy

Organism: Rattus norvegicus
Source: Alliance of Genome Resources disease annotations
Evidence codes: IEA electronic annotation

A congenital nervous system abnormality characterized by complex cortical malformations including in most cases dysmorphic basal ganglia that has material basis in mutation in one or more of the tubulin genes.

Associated genes (9):
- Tuba1a (tubulin, alpha 1A): implicated via orthology, IEA based on Tuba1a (Mmu)
- Tubb2a (tubulin, beta 2A class IIa): implicated via orthology, IEA based on TUB2 (Sce)
- Tubb6 (tubulin, beta 6 class V): implicated via orthology, IEA based on TUB2 (Sce)
- Tubb1 (tubulin, beta 1 class VI): implicated via orthology, IEA based on TUB2 (Sce)
- Tubb2b (tubulin, beta 2B class IIb): implicated via orthology, IEA based on TUB2 (Sce)
- Tubb4b (tubulin, beta 4B class IVb): implicated via orthology, IEA based on TUB2 (Sce)
- Tubb4a (tubulin, beta 4A class IVa): implicated via orthology, IEA based on TUB2 (Sce)
- Tubb5 (tubulin, beta 5 class I): implicated via orthology, IEA based on TUB2 (Sce)
- Tubb3 (tubulin, beta 3 class III): implicated via orthology, IEA based on TUB2 (Sce)

Identifier: DOID:0112227
Parent terms: is a autosomal genetic disease; is a congenital nervous system abnormality
